Organism: Homo sapiens
Source: miEAA, NPInter mature

microRNAs (29):
- hsa-miR-17-3p
- hsa-miR-767-3p
- hsa-miR-106a-3p
- hsa-miR-3128
- hsa-miR-221-3p
- hsa-miR-573
- hsa-miR-770-5p
- hsa-miR-877-3p
- hsa-miR-519a-3p
- hsa-miR-662
- hsa-miR-20a-3p
- hsa-miR-490-3p
- hsa-miR-519b-3p
- hsa-miR-4295
- hsa-miR-93-3p
- hsa-miR-301b-3p
- hsa-miR-301a-3p
- hsa-miR-130b-3p
- hsa-miR-548d-3p
- hsa-miR-29b-2-5p
- hsa-miR-519d-3p
- hsa-miR-454-3p
- hsa-miR-593-3p
- hsa-miR-152-3p
- hsa-miR-20b-3p
- hsa-miR-130a-3p
- hsa-miR-519c-3p
- hsa-miR-106b-3p
- hsa-miR-526b-3p

microRNA set: ZNF134
